zymogen granule membrane
Mus musculus, Gene Ontology annotations

The lipid bilayer surrounding a zymogen granule.

Identifier: GO:0042589
Parent terms: is a secretory granule membrane; part of zymogen granule
Aspect: cellular component
Evidence codes: EXP inferred from experiment; IDA direct assay; IEA electronic annotation; IPI physical interaction; ISO sequence orthology; ISS sequence or structural similarity

Genes annotated directly (16):
- Anxa4 (annexin A4): located in, ISS; IEA
- Clca1 (chloride channel accessory 1): located in, ISO; IEA
- Cuzd1 (CUB and zona pellucida-like domains 1): located in, IDA PMID:12401800; IEA
- Dmbt1 (deleted in malignant brain tumors 1): located in, IDA PMID:7876332; IEA
- Kcnq1 (potassium voltage-gated channel, subfamily Q, member 1): located in, ISO
- Rab27b (RAB27B, member RAS oncogene family): located in, ISO; IEA
- Rab5a (RAB5A, member RAS oncogene family): located in, ISO
- Scamp1 (secretory carrier membrane protein 1): located in, IDA PMID:12192047
- Slc30a2 (solute carrier family 30 (zinc transporter), member 2): located in, IDA PMID:20133611; IEA
- Stx3 (syntaxin 3): is active in, IPI with Stxbp2 PMID:18535671 | located in, IDA (part of pancreatic acinar cell; part of pancreatic acinus) PMID:18535671
- Stxbp2 (syntaxin binding protein 2): is active in, IPI with Stx3 PMID:18535671 | located in, IDA (part of pancreatic acinar cell; part of pancreatic acinus) PMID:18535671
- Tmed10 (transmembrane p24 trafficking protein 10): located in, IDA PMID:17101722; ISS; ISO
- Tmed2 (transmembrane p24 trafficking protein 2): located in, ISS; ISO
- Vamp2 (vesicle-associated membrane protein 2): located in, IDA PMID:12192047
- Vamp8 (vesicle-associated membrane protein 8): located in, EXP PMID:15363411; IEA
- Zg16 (zymogen granule protein 16): located in, ISO; IEA

Genes annotated directly: located in, ISS; IEA; ISO (4):
- Gp2 (glycoprotein 2 zymogen granule membrane)
- Pnliprp2 (pancreatic lipase-related protein 2)
- Slc9a4 (solute carrier family 9 (sodium/hydrogen exchanger), member 4)
- Sycn (syncollin)
